Organism: Homo sapiens
Source: Probes & Drugs

Targets (25):
- CA1 (carbonic anhydrase 1): biochemical pActivity 6.44
- CA12 (carbonic anhydrase 12): biochemical pActivity 5.43
- CA13 (carbonic anhydrase 13): biochemical pActivity 5.92
- CA14 (carbonic anhydrase 14): biochemical pActivity 6.33
- CA15: biochemical pActivity 6.34
- CA2 (carbonic anhydrase 2): biochemical pActivity 6.48
- CA3 (carbonic anhydrase 3): biochemical pActivity 6.43
- CA4 (carbonic anhydrase 4): biochemical pActivity 6.28
- CA5A (carbonic anhydrase 5A): biochemical pActivity 5.34
- CA5B (carbonic anhydrase 5B): biochemical pActivity 6.47
- CA6 (carbonic anhydrase 6): biochemical pActivity 6.38
- CA7 (carbonic anhydrase 7): biochemical pActivity 5.35
- CA9 (carbonic anhydrase 9): biochemical pActivity 6.45
- CACNA1C (calcium voltage-gated channel subunit alpha1 C): cellular pActivity 4.3
- DPYSL2 (dihydropyrimidinase like 2): modulator
- SCN10A (sodium voltage-gated channel alpha subunit 10): blocker, antagonist; biochemical pActivity 4.8
- SCN11A (sodium voltage-gated channel alpha subunit 11): blocker; drug target
- SCN1A (sodium voltage-gated channel alpha subunit 1): blocker; drug target
- SCN2A (sodium voltage-gated channel alpha subunit 2): antagonist; biochemical pActivity 4.52
- SCN3A (sodium voltage-gated channel alpha subunit 3): blocker, antagonist; cellular pActivity 6.38
- SCN4A (sodium voltage-gated channel alpha subunit 4): blocker; drug target
- SCN5A (sodium voltage-gated channel alpha subunit 5): blocker; drug target
- SCN7A (sodium voltage-gated channel alpha subunit 7): blocker; drug target
- SCN8A (sodium voltage-gated channel alpha subunit 8): blocker; drug target
- SCN9A (sodium voltage-gated channel alpha subunit 9): blocker, antagonist; biochemical pActivity 6.74; cellular pActivity 6.74

Compound: LACOSAMIDE
